Organism: Canis lupus familiaris
Source: Gene Ontology annotations
Aspect: biological process
Evidence codes: IBA biological aspect of ancestor; IEA electronic annotation

Genes annotated directly (1):
- AHSG (alpha 2-HS glycoprotein): involved in, IBA

Genes annotated directly: involved in, IEA (7):
- BCOR (BCL6 corepressor)
- CCR1 (chemokine (C-C motif) receptor 1)
- FGF23 (fibroblast growth factor 23)
- GREM1 (gremlin 1, DAN family BMP antagonist)
- SRGN (serglycin)
- ECM1 (extracellular matrix protein 1)
- PTK2B (protein tyrosine kinase 2 beta)

Further genes annotated to more specific terms (2):
- RFLNB (refilin B)
- RFLNA (refilin A)

GO term: negative regulation of bone mineralization
Any process that stops, prevents, or reduces the frequency, rate or extent of bone mineralization.
Identifier: GO:0030502
Synonyms: down regulation of bone mineralization; down-regulation of bone mineralization; downregulation of bone mineralization
Parent terms: is a negative regulation of ossification; is a regulation of bone mineralization; is a negative regulation of biomineral tissue development
Regulates: negatively regulates bone mineralization
Child terms with annotated genes: negative regulation of bone mineralization involved in bone maturation (3)
